Organism: Candidozyma auris
Source: Gene Ontology annotations
Aspect: biological process
Evidence codes: IEA electronic annotation

Genes annotated directly (3):
- B9J08_003761: acts upstream of or within, IEA
- B9J08_004463: acts upstream of or within, IEA
- RAD18 (E3 ubiquitin-protein ligase RAD18): acts upstream of or within, IEA

Further genes annotated to more specific terms (2):
- B9J08_005241
- B9J08_001825

GO term: DNA damage tolerance
A process that promotes the bypass of single-stranded DNA lesions encountered by DNA polymerases during DNA replication, thereby preventing replication fork stalling and allowing completion of DNA replication without removing the damage.
Identifier: GO:0006301
Synonyms: postreplication DNA repair; postreplication repair
Parent terms: is a DNA metabolic process; is a DNA damage response; part of DNA replication
Child terms with annotated genes: translesion synthesis (2)
